Organism: Xenopus tropicalis
Source: Gene Ontology annotations
Aspect: biological process
Evidence codes: IBA biological aspect of ancestor

Genes annotated directly (2):
- otof (otoferlin): involved in, IBA
- usp53 (ubiquitin specific peptidase 53): involved in, IBA

GO term: response to auditory stimulus
Any process that results in a change in state or activity of a cell or an organism (in terms of movement, secretion, enzyme production, gene expression, etc.) as a result of an auditory stimulus.
Identifier: GO:0010996
Synonyms: response to sound; response to sound stimulus
Parent terms: is a response to mechanical stimulus
